Organism: Homo sapiens
Source: Harmonizome dataset NURSA Protein Complexes
Set type: protein complex
Association: protein-protein complex associations by identification of protein in complex recovered using IP-MS
Measurement: protein complex by immuno-precipitation followed by mass spectrometry

Genes (307):
ACAP3, ACTB, ACTC1, ACTL6A, ADNP, AHCYL2, AHNAK, AKAP8L, ANLN, ANXA2, API5, APTX, ARHGEF18, ARHGEF2, ARID2, ARL1, ATAD5, B3GLCT, BABAM1, BTBD10, C4B, CBL, CCAR1, CCAR2, CDC5L,
CDC6, CDK9, CEP170, CHD4, CHD8, CKAP5, CLASP1, CLASP2, CLTC, CLTCL1, CNOT1, CNOT11, CNOT12, CNOT2, CNOT3, CNOT9, COIL, COLGALT1, COPZ1, CPD, DCD, DDB1, DDX17, DDX21, DDX39A,
DDX46, DDX5, DDX52, DHX15, DHX9, DIAPH3, DIDO1, DKC1, DOCK7, DPY19L1, DSP, DYNC1H1, DYNC1I2, EEF1A1, EEF1A2, EEF1D, EEF1G, EIF3CL, EIF3H, EIF4A2, EIF4A3, EIF4G1, ELAVL1, ELOA, ELOB,
EPRS1, EXOSC6, EXOSC9, FHL2, FIP1L1, FLII, FLNA, FLYWCH2, FNBP4, GAPVD1, GATAD2A, GLA, GLI1, GNL1, GTF2I, GTF3C5, H1-1, H2AC8, H2BC10, H4C16, HCFC1, HDAC1, HELLS, HLTF, HNRNPA0,
HNRNPA1, HNRNPA2B1, HNRNPD, HNRNPH2, HNRNPK, HNRNPM, HNRNPR, HNRNPU, HRNR, HSP90AA1, HSP90AB1, HSP90B1, HSPA1B, HSPA1L, HSPA5, HSPA6, HSPA8, HSPA9, HSPB1, HSPD1, IARS1, ILF2, ILF3, INF2, INTS1,
INTS4, JUP, KARS1, KHDRBS1, KIF20A, KIF23, KIFC1, KPNA1, KPNB1, LARS1, LGALS7, LMNA, LRCH3, LRRC10, LRRC18, LRRFIP1, MAD1L1, MAGED2, MARS1, MATR3, MBP, MDC1, MIDEAS, MKI67, MOB1A,
MRPL55, MTA2, MTCL1, MUC16, MYBBP1A, MYH9, MYO1C, NDRG1, NDUFAF5, NEFM, NELFA, NOLC1, NONO, NOP58, NPM1, NUCLEOLIN, NUMA1, NUP153, ORC1, ORC6, OXSR1, PACS1, PARP1, PATL1, PBRM1,
PCBP1, PCBP2, PDS5A, PIAS2, PKN2, PLOD1, PLOD3, PNKP, PNO1, POLR1A, POLR1C, POLR1G, PRDX1, PRDX2, PRKDC, PRPF8, PRR16, PSIP1, PTBP1, PUF60, PYGL, RACGAP1, RAD50, RANBP2, RANGAP1,
RARS1, RBBP4, RBM14, RBM15, RBM25, RBM39, RBMXL1, RFC1, RFC2, RFC3, RFC4, RFX5, RIF1, RPL10A, RPL11, RPL12, RPL13, RPL18, RPL19, RPL21, RPL22, RPL24, RPL27A, RPL28, RPL29,
RPL3, RPL31, RPL7A, RPL8, RPLP0, RPLP2, RPRD2, RPS13, RPS14, RPS15A, RPS16, RPS17, RPS18, RPS25, RPS27A, RPS3, RPS3A, RPS4Y1, RPS8, RRBP1, RRM2, RUVBL1, RUVBL2, RXRB, S100A8,
S100A9, SAR1B, SART3, SCAF4, SEPTIN2, SEPTIN9, SF3B1, SF3B2, SFPQ, SMARCA4, SMARCC2, SMC1A, SMC2, SMC3, SMC4, SNRNP200, SNRPB2, SNRPE, SPTAN1, SPTBN1, SRP14, SRP68, SYNCRIP, TAF10, TANC1,
TARDBP, TERF2, TERF2IP, TMPO, TOP2A, TOP2B, TPR, TRIM21, TRIM28, TRIP13, TTK, TUBA1B, TUBA3E, TUBB, TUBB4B, TUBB6, U2AF1, UBXN7, USO1, USP11, USP39, UTP18, VIM, WDR82, XRCC1,
XRCC6, YWHAE, ZC3H18, ZC3HAV1, ZFR, ZIM2, ZMYND8

Gene set: BL1544 (TTK)
